# abnormal rhombic lip morphology

Organism: Mus musculus
Source: Mouse Genome Informatics, Mammalian Phenotype annotations of single-gene genotypes

any structural anomaly of the posterior section of the developing metencephalon recognized transiently within the vertebrate embryo; the rhombic lip extends posteriorly from the roof of the fourth ventricle to dorsal neuroepithelial cell and can be divided into eight structural units based on rhombomeres 1-8 (r1-r8), recognized at early stages of hindbrain development; producing granule cells and five brainstem nuclei, the rhombic lip plays an important role in developing a complex cerebellar neural system

Genes whose perturbation gives this phenotype (2):
- Cbln1os (cerebellin 1 precursor protein opposite strand): Cbln1os<em1Xis>/Cbln1os<em1Xis> PMID:33762741
- Luzp1 (leucine zipper protein 1): Luzp1<tm1Acch>/Luzp1<tm1Acch> PMID:18801334

Identifier: MP:0012525
Parent terms: is a abnormal brain development
